# protein-arginine omega-N monomethyltransferase activity

Organism: Arabidopsis thaliana
Source: Gene Ontology annotations
Aspect: molecular function
Evidence codes: IDA direct assay; IEA electronic annotation; ISS sequence or structural similarity

Catalysis of the addition of a methyl group to either of the unmethylated terminal nitrogen atoms (also called omega nitrogen) in peptidyl-arginine to form an omega-N-G-monomethylated arginine residue. The reaction is S-adenosyl-L-methionine + [protein]-L-arginine = S-adenosyl-L-homocysteine + [protein]-Nomega-methyl-L-arginine.

Genes annotated directly (4):
- PRMT3 (protein arginine methyltransferase 3): enables, ISS; IEA
- PRMT4B (protein arginine methyltransferase 4B): enables, IDA PMID:18660432; IEA
- PRMT4A (protein arginine methyltransferase 4A): enables, IDA PMID:18660432; IEA
- PRMT10 (protein arginine methyltransferase 10): enables, IDA PMID:18007657

Identifier: GO:0035241
Synonyms: protein arginine omega-N monomethylase activity
Parent terms: is a protein-arginine N-methyltransferase activity
